# brain compression

Organism: Rattus norvegicus
Source: Alliance of Genome Resources disease annotations
Evidence codes: IEA electronic annotation

A brain disease that is characterized by pressure on the intracranial tissues by an effusion of blood or cerebrospinal fluid, an abscess, a neoplasm, a depressed fracture of the skull, or edema of the brain.

Associated genes (1):
- Cfl1 (cofilin 1): marker via orthology, IEA based on CFL1 (Hsa)

Identifier: DOID:11457
Parent terms: is a Brain Injuries; is a Anatomical Pathological Conditions; is a brain disease
